Organism: Homo sapiens
Source: Enrichr library COMPARTMENTS Experimental 2025
Set type: proteins located in a subcellular compartment
Resource: https://compartments.jensenlab.org/Search

Genes (330):
ARL14EP, ANK1, FIGN, UTP15, NECTIN3, N4BP3, PCLO, CARD16, CCDC85C, JUND, CLMP, PPFIA1, TJP3, VASP, PEAK1, ERC1, TMEM205, TLN2, RELN, TCP1, CADM1, SLC9B2, SRP68, ZYX, IGFLR1,
CHRD, MYO1B, AFDN, RTN4R, DCAF6, BCAS2, CTNND2, CTXN1, NRIP1, MYBPC1, LMLN, CCDC66, DIP2B, HENMT1, AATF, VPS13B, KDM4B, F13A1, SHROOM2, PKN2, SPTBN2, FZD2, LRRC7, TNNC1, TES,
TAS2R42, PELI3, MYH6, PSMC1, RPL18A, PNMA1, SMPD2, PLEC, LRRC34, GPATCH1, TRAFD1, LASP1, MEIOC, IRF2, MEIS1, WDPCP, EFCAB11, CDH2, MVD, CYBC1, SLC38A6, TADA1, CYP20A1, ATP6V0A2, MAP1S,
TATDN3, ELMO3, YWHAG, SORBS3, ZFP90, DCP2, CRTAC1, DDB1, HOMER2, FBXO28, PXDN, GIT1, SHKBP1, PLEKHG4, ATP23, XRCC4, FBLN7, SMAGP, FLT4, FERMT2, TCF7L2, BCAR1, TRPC7, PARD3, CCNL2,
ERCC4, PDLIM7, DSC3, NUMB, DHRS7B, ABI1, CLDN2, METTL27, ING5, ARHGAP4, CHCHD7, JMY, NT5C3A, MYO18A, SENP1, CLIP4, EPB41L2, UBXN10, DDB2, CNKSR3, IGSF23, ZNF236, CABLES2, NAV1, OCLN,
TJP2, FZR1, RRP7A, PRAG1, PRICKLE1, ABCB1, PPP1R9B, USP40, ERGIC3, DDI2, SLC4A7, DNAJC18, NR2C1, ITGAV, TRMT6, TPD52L1, IQGAP1, PLEKHA7, CTNNB1, SLCO4A1, HIKESHI, SLC9A2, PTPRJ, ZNF277, VPS36,
LIG4, SLC16A9, DSG2, ANKRA2, GPR157, PWWP2A, CRB3, SYNPO2L, FCMR, RPUSD1, AP2A2, PKP3, TEKT2, FCHSD2, TP73, RASAL1, SLX4, RASSF4, YAP1, CMTR2, TRIP6, TNS3, MYH7, TPGS1, MOAP1,
ERBIN, SNX32, CBY2, GTF2A2, EBAG9, CTNNBIP1, FRS2, COQ10B, MCRS1, AMOTL1, TDRKH, GCLM, CORO2B, ARAP2, NLK, ILK, REPS1, DSPP, CXADR, NACC1, MPP7, TGFB1I1, UBOX5, LMCD1, SLC23A3,
AHDC1, HOXC5, MTFR1L, SIKE1, TRIM71, COPS4, WRAP73, CGN, FAM13A, CCND3, BSPRY, SNRK, MYO5A, PPP1R13L, PLAAT1, N4BP2, LAPTM4B, MLST8, RAB23, DEPTOR, CDK5RAP2, TNK1, DENND1C, MIGA2, ENAH,
MISP, HSH2D, DCAF13, TIMCC, LRCH4, EXD3, F11R, CERCAM, RAET1E, TEDC2, FIBCD1, AJM1, FAM222A, CCDC170, FLVCR1, ARHGAP28, ACOT13, IFI30, CDH15, TRIM38, JCAD, NUP214, PRR15, PLEKHA6, ASCC2,
ITGB1, CNTD1, SLC19A1, SORL1, ZBTB8A, COBL, DPEP1, MEPCE, TUT7, AMDHD1, NMT1, MEF2B, CARD6, FGFR2, DCTN6, LDLRAD3, PARVA, OSBP, ARVCF, POLR3GL, FAF1, ZNF16, CCDC18, LPP, DLGAP4,
FHL2, PTK2, ZNF688, GLRX3, RAB25, LYSET, SORBS1, ANKRD45, BASP1, SMC5, COBLL1, SLC5A6, AGGF1, TJP1, ABCB4, ZNF276, LIMA1, BRSK1, SSBP4, C2CD4B, MIOS, TSR2, KIF22, EIF2B2, ITGA2B,
METTL9, GTF2F1, RASAL2, TMEM164, PKP2, LOC102723553, GPBP1L1, S100A14, PEAR1, TMEM53, AFAP1, ZDHHC5, LRRC14, CBLL1, ARL2, GRK5, NPNT, IMPDH1, PDLIM5, REXO2, TP53BP2, EFR3A, SDC1, NFIA, MYH9,
MAPK15, TLN1, GPATCH2, ZNF185, GID8

Gene list: CELL JUNCTION
